# abnormal mitotic cell cycle regulation during cellular response to UV during mitotic G1 phase

Organism: Schizosaccharomyces pombe
Source: PomBase single-locus phenotype annotations

A cellular response phenotype observed in the vegetative growth phase of the life cycle in which the regulation of the mitotic cell cycle in response to ultraviolet light (UV) exposure during mitotic G1 phase is abnormal. Normally, cell cycle progression is slowed or arrested transiently following exposure to UV. The most common abnormality is for the cell cycle to progress as in the absence of UV.

Genes whose perturbation gives this phenotype (11):
- chk1 (protein kinase Chk1): chk1delta (deletion, Flow cytometry data) PMID:15498101
- gcn1 (translation initiation regulator Gcn1): gcn1delta (deletion, Other) PMID:28771613
- gcn2 (eIF2 alpha kinase Gcn2): gcn2delta (deletion, Other) PMID:28771613
- hus1 (checkpoint clamp complex protein Hus1): hus1delta (deletion, Flow cytometry data) PMID:15498101
- mrc1 (claspin): mrc1delta (deletion, Flow cytometry data) PMID:15498101
- rad1 (checkpoint clamp complex protein Rad1): rad1delta (deletion, Flow cytometry data) PMID:15498101
- rad17 (RFC-like checkpoint protein Rad17): rad17delta (deletion, Flow cytometry data) PMID:15498101
- rad26 (ATR checkpoint kinase regulatory subunit Rad26): rad26delta (deletion, Flow cytometry data) PMID:15498101
- rad3 (ATR checkpoint kinase Rad3): rad3delta (deletion, Flow cytometry data) PMID:15498101
- rad9 (checkpoint clamp complex protein Rad9): rad9delta (deletion, Flow cytometry data) PMID:15498101
- rum1 (CDK inhibitor Rum1): rum1delta (deletion, Flow cytometry data) PMID:15498101

Identifier: FYPO:0005179
Synonyms: abnormal cell cycle regulation during cellular response to UV during mitotic G1 phase; abnormal mitotic cell cycle delay following UV exposure during mitotic G1 phase; abnormal mitotic cell cycle regulation during cellular response to ultraviolet light during mitotic G1 phase; abnormal mitotic cell cycle regulation during cellular response to UV during mitotic G1 phase during vegetative growth; abnormal mitotic cell cycle regulation in response to UV during mitotic G1 phase
Parent terms: is a abnormal mitotic cell cycle regulation during cellular response to UV
